Gene list: CD82
Species: Homo sapiens
Database: Harmonizome dataset Pathway Commons Protein-Protein Interactions
Description: CD82 molecule. This metastasis suppressor gene product is a membrane glycoprotein that is a member of the transmembrane 4 superfamily. Expression of this gene has been shown to be downregulated in tumor progression of human cancers and can be activated by p53 through a consensus binding sequence in the promoter. Its expression and that of p53 are strongly correlated, and the loss of expression of these two proteins is associated with poor survival for prostate cancer patients. Two alternatively spliced transcript variants encoding distinct isoforms have been found for this gene. [provided by RefSeq, Jul 2008] (NCBI Entrez Gene Database, 3732)
Link: http://www.ncbi.nlm.nih.gov/gene/3732
Set type: interacting protein
Association: protein-protein associations from low-throughput or high-throughput protein-protein interaction data
Measurement: association by data aggregation

Genes (34):
- HLA-DMA (major histocompatibility complex, class II, DM alpha)
- CANX (calnexin)
- ERBB2 (erb-b2 receptor tyrosine kinase 2)
- CD53 (CD53 molecule)
- HLA-DRA (major histocompatibility complex, class II, DR alpha)
- ITGA4 (integrin subunit alpha 4)
- ERBB3 (erb-b2 receptor tyrosine kinase 3)
- IGSF8 (immunoglobulin superfamily member 8)
- PTGFRN (prostaglandin F2 receptor inhibitor)
- ITGAL (integrin subunit alpha L)
- HLA-DMB (major histocompatibility complex, class II, DM beta)
- ITGB1 (integrin subunit beta 1)
- ITGB2 (integrin subunit beta 2)
- ITGA3 (integrin subunit alpha 3)
- AMFR (autocrine motility factor receptor)
- HLA-DOB (major histocompatibility complex, class II, DO beta)
- CD81 (CD81 molecule)
- ITGA6 (integrin subunit alpha 6)
- CD63 (CD63 molecule)
- CD9 (CD9 molecule)
- EGFR (epidermal growth factor receptor)
- NFKB1 (nuclear factor kappa B subunit 1)
- LRP1 (LDL receptor related protein 1)
- CD19 (CD19 molecule)
- MS4A1 (membrane spanning 4-domains A1)
- CD46 (CD46 molecule)
- GGT1 (gamma-glutamyltransferase 1)
- UBC (ubiquitin C)
- CD4 (CD4 molecule)
- HBEGF (heparin binding EGF like growth factor)
- LGALS3BP (galectin 3 binding protein)
- NUP88 (nucleoporin 88)
- VANGL1 (VANGL planar cell polarity protein 1)
- CD151 (CD151 molecule (Raph blood group))
